Organism: Caenorhabditis elegans
Source: Gene Ontology annotations
Aspect: molecular function
Evidence codes: IBA biological aspect of ancestor; IEA electronic annotation

Genes annotated directly (3):
- Y51H7C.9 (Serine racemase): enables, IEA; IBA
- serr-1 (Serine racemase): enables, IEA; IBA
- srdh-1: enables, IBA

GO term: L-serine ammonia-lyase activity
Catalysis of the reaction: L-serine = pyruvate + NH4+.
Identifier: GO:0003941
Synonyms: L-serine deaminase activity; L-serine hydro-lyase (deaminating) activity
Parent terms: is a ammonia-lyase activity
